Cymbula granatina: curated Gene Ontology annotations
Source: UniProt-GOA
Evidence codes: ISS sequence or structural similarity

protein-containing complex binding (molecular function, GO:0044877)
- P02284 (Histone H2B, gonadal): enables, ISS (has input NuA4 histone acetyltransferase complex)
